NONHSAG052014
Homo sapiens, miEAA, NPInter precursor

microRNAs (7):
hsa-mir-196a-2 hsa-mir-210 hsa-mir-30c-1 hsa-mir-320a hsa-mir-411 hsa-mir-448 hsa-mir-98
